# inositol phosphoceramide synthase complex

Organism: Aspergillus nidulans FGSC A4
Source: Gene Ontology annotations
Aspect: cellular component
Evidence codes: IBA biological aspect of ancestor

A protein complex that possesses inositol phosphoceramide synthase activity and contains a catalytic subunit and a regulatory subunit (Aur1p and Kei1p, respectively, in Saccharomyces).

Genes annotated directly (2):
- ANIA_04991 (inositol phosphorylceramide synthase aurA): part of, IBA
- ANIA_07601 (inositol phosphorylceramide synthase regulatory subunit KEI1): part of, IBA

Identifier: GO:0070916
Synonyms: IPC synthase complex
Parent terms: is a transferase complex; part of Golgi apparatus
